Compound: Spermine NONOate
Species: Homo sapiens
Database: DSigDB
Evidence: PubChem bioassay activity

Targets (1):
- TDP1 (tyrosyl-DNA phosphodiesterase 1): Potency 13.3359 uM
